TG(22:5(4Z,7Z,10Z,13Z,16Z)/16:1(9Z)/18:3(9Z,12Z,15Z))
Homo sapiens, Harmonizome dataset HMDB Metabolites of Enzymes

Link: http://www.hmdb.ca/metabolites/HMDB54974
Set type: metabolite
Association: protein-metabolite associations by manual literature curation
Measurement: association by literature curation

Genes (34):
APOC3, LIPC, P4HB, APOE, PLB1, MOGAT2, PNLIPRP1, LIPF, CEL, CPT1B, CPT2, PNPLA4, CD36, CES1, MGLL, APOA5, CETP, LIPG, MOGAT1, CPT1A, LPL, APOA4, MOGAT3, PNLIP, LIPA,
PNLIPRP2, MTTP, APOA1, PNPLA3, DGAT2, LIPE, SLC27A1, DGAT1, APOB
